Organism: Homo sapiens
Source: Enrichr library GO Biological Process 2026
Set type: genes annotated to a Gene Ontology biological process
Resource: http://www.geneontology.org/

Genes (24):
ESR1, OR51E2, ZDHHC7, ATP1A2, AR, HSPA8, TFPI, MED1, TRERF1, SRC, ABHD2, HSPA1A, NKX3-1, URI1, ACOD1, GPER1, ADTRP, NR3C1, MGARP, ATP1A3, AKR1C3, HSPA1B, UBE2L3, ATP1A1

Gene set: Cellular Response to Steroid Hormone Stimulus (GO:0071383)
